# High hypermetropia

Organism: Homo sapiens
Source: Human Phenotype Ontology gene annotations

A severe form of hypermetropia with over +5.00 diopters.

Genes with this phenotype in their diseases (73):
- RAX (retina and anterior neural fold homeobox): Isolated complete colobomatous microphthalmia (ORPHA:35612, very frequent)
- HSPG2 (heparan sulfate proteoglycan 2): 1p36 deletion syndrome (ORPHA:1606, frequent)
- AHR (aryl hydrocarbon receptor): foveal hypoplasia 3 (OMIM:620958, 2/3)
- OTX2 (orthodenticle homeobox 2): Isolated complete colobomatous microphthalmia (ORPHA:35612, very frequent); syndromic microphthalmia type 5 (OMIM:610125, 1/1)
- OGT (O-linked N-acetylglucosamine (GlcNAc) transferase): intellectual developmental disorder, X-linked 106 (OMIM:300997, 1/2)
- VPS37D (VPS37D subunit of ESCRT-I): Williams syndrome (ORPHA:904, very frequent)
- BEST1 (bestrophin 1): Isolated complete colobomatous microphthalmia (ORPHA:35612, very frequent)
- MED25 (mediator complex subunit 25): congenital cataract-microcephaly-nevus flammeus simplex-severe intellectual disability syndrome (OMIM:616449, 1/6); Basel-Vanagaite-Smirin-Yosef syndrome (ORPHA:464738, occasional)
- PAN2 (poly(A) specific ribonuclease subunit PAN2): developmental delay with variable cardiac and renal congenital anomalies and dysmorphic facies (OMIM:621384, 1/1)
- MMP23B (matrix metallopeptidase 23B): 1p36 deletion syndrome (ORPHA:1606, frequent)
- GTF2I (general transcription factor IIi): Williams syndrome (ORPHA:904, very frequent)
- GJA1 (gap junction protein alpha 1): Oculodentodigital dysplasia (ORPHA:2710, frequent)
- CASZ1 (castor zinc finger 1): 1p36 deletion syndrome (ORPHA:1606, frequent)
- UBE4B (ubiquitination factor E4B): 1p36 deletion syndrome (ORPHA:1606, frequent)
- CRB1 (crumbs cell polarity complex component 1): Isolated complete colobomatous microphthalmia (ORPHA:35612, very frequent); Leber congenital amaurosis 8 (OMIM:613835, 15/22); retinitis pigmentosa 12 (OMIM:600105, 4/7)
- BUD23 (BUD23 rRNA methyltransferase and ribosome maturation factor): Williams syndrome (ORPHA:904, very frequent)
- PRSS56 (serine protease 56): Isolated complete colobomatous microphthalmia (ORPHA:35612, very frequent); isolated microphthalmia 6 (OMIM:613517, 9/9)
- NCF1 (neutrophil cytosolic factor 1): Williams syndrome (ORPHA:904, very frequent)
- CLIP2 (CAP-Gly domain containing linker protein 2): Williams syndrome (ORPHA:904, very frequent)
- RERE (arginine-glutamic acid dipeptide repeats): 1p36 deletion syndrome (ORPHA:1606, frequent)
- ELN (elastin): Williams syndrome (ORPHA:904, very frequent)
- KCNAB2 (potassium voltage-gated channel subfamily A regulatory beta subunit 2): 1p36 deletion syndrome (ORPHA:1606, frequent)
- RFC2 (replication factor C subunit 2): Williams syndrome (ORPHA:904, very frequent)
- LCA5 (lebercilin LCA5): Leber congenital amaurosis 5 (OMIM:604537)
- WDR19 (WD repeat domain 19): Cranioectodermal dysplasia (ORPHA:1515, occasional)
- TUBB4B (tubulin beta 4B class IVb): Leber congenital amaurosis with early-onset deafness (OMIM:617879, 6/6)
- NMNAT1 (nicotinamide nucleotide adenylyltransferase 1): spondyloepiphyseal dysplasia, sensorineural hearing loss, impaired intellectual development, and leber congenital amaurosis (OMIM:619260, 1/1)
- SPEN (spen family transcriptional repressor): 1p36 deletion syndrome (ORPHA:1606, frequent)
- RPGRIP1 (RPGR interacting protein 1): Leber congenital amaurosis 6 (OMIM:613826)
- TAOK1 (TAO kinase 1): developmental delay with or without intellectual impairment or behavioral abnormalities (OMIM:619575, 1/20)
- GABRD (gamma-aminobutyric acid type A receptor subunit delta): 1p36 deletion syndrome (ORPHA:1606, frequent)
- SIX6 (SIX homeobox 6): Isolated complete colobomatous microphthalmia (ORPHA:35612, very frequent)
- LRMDA (leucine rich melanocyte differentiation associated): oculocutaneous albinism type 7 (OMIM:615179, 4/9)
- SLC6A6 (solute carrier family 6 member 6): hypotaurinemic retinal degeneration and cardiomyopathy (OMIM:145350, 2/2)
- PRDM16 (PR/SET domain 16): 1p36 deletion syndrome (ORPHA:1606, frequent)
- METTL27 (methyltransferase like 27): Williams syndrome (ORPHA:904, very frequent)
- TMEM98 (transmembrane protein 98): Isolated complete colobomatous microphthalmia (ORPHA:35612, very frequent)
- IFT52 (intraflagellar transport 52): Cranioectodermal dysplasia (ORPHA:1515, occasional)
- FZD5 (frizzled class receptor 5): microphthalmia/coloboma 11 (OMIM:620731, 3/11)
- RAI1 (retinoic acid induced 1): 17p11.2 microduplication syndrome (ORPHA:1713, frequent)
- GTF2IRD1 (GTF2I repeat domain containing 1): Williams syndrome (ORPHA:904, very frequent)
- PRKCZ (protein kinase C zeta): 1p36 deletion syndrome (ORPHA:1606, frequent)
- ALDH1A3 (aldehyde dehydrogenase 1 family member A3): Isolated complete colobomatous microphthalmia (ORPHA:35612, very frequent)
- IFT43 (intraflagellar transport 43): Cranioectodermal dysplasia (ORPHA:1515, occasional)
- EIF4H (eukaryotic translation initiation factor 4H): Williams syndrome (ORPHA:904, very frequent)
- CSTA (cystatin A): Acral peeling skin syndrome (ORPHA:263534, frequent)
- FKBP6 (FKBP prolyl isomerase family member 6 (inactive)): Williams syndrome (ORPHA:904, very frequent)
- FGF3 (fibroblast growth factor 3): Deafness with labyrinthine aplasia, microtia, and microdontia (ORPHA:90024, occasional)
- MFRP (membrane frizzled-related protein): nanophthalmos 2 (OMIM:609549, 5/5); isolated microphthalmia 5 (OMIM:611040, 4/4); Isolated complete colobomatous microphthalmia (ORPHA:35612, very frequent)
- SKI (SKI proto-oncogene): 1p36 deletion syndrome (ORPHA:1606, frequent)
- PIK3R1 (phosphoinositide-3-kinase regulatory subunit 1): SHORT syndrome (OMIM:269880, 4/5)
- BLOC1S3 (biogenesis of lysosomal organelles complex 1 subunit 3): Hermansky-Pudlak syndrome 8 (OMIM:614077, 1/6)
- TOMM7 (translocase of outer mitochondrial membrane 7): Garg-Mishra progeroid syndrome (OMIM:620601, 1/1)
- CNNM4 (cyclin and CBS domain divalent metal cation transport mediator 4): Jalili syndrome (OMIM:217080, 2/6)
- HIVEP2 (HIVEP zinc finger 2): intellectual developmental disorder, autosomal dominant 43 (OMIM:616977, 1/6)
- LIMK1 (LIM domain kinase 1): Williams syndrome (ORPHA:904, very frequent)
- LUZP1 (leucine zipper protein 1): 1p36 deletion syndrome (ORPHA:1606, frequent)
- ZMYM2 (zinc finger MYM-type containing 2): neurodevelopmental-craniofacial syndrome with variable renal and cardiac abnormalities (OMIM:619522, 1/19)
- WDR35 (WD repeat domain 35): Cranioectodermal dysplasia (ORPHA:1515, occasional)
- PDPN (podoplanin): 1p36 deletion syndrome (ORPHA:1606, frequent)
- TMEM270 (transmembrane protein 270): Williams syndrome (ORPHA:904, very frequent)
- GTF2IRD2 (GTF2I repeat domain containing 2): Williams syndrome (ORPHA:904, very frequent)
- RMRP (RNA component of mitochondrial RNA processing endoribonuclease): Cartilage-hair hypoplasia (ORPHA:175, very frequent)
- SOX2 (SRY-box transcription factor 2): Isolated complete colobomatous microphthalmia (ORPHA:35612, very frequent)
- ARV1 (ARV1 fatty acid homeostasis modulator): developmental and epileptic encephalopathy, 38 (OMIM:617020, 1/1)
- STX1A (syntaxin 1A): Williams syndrome (ORPHA:904, very frequent)
- BAZ1B (bromodomain adjacent to zinc finger domain 1B): Williams syndrome (ORPHA:904, very frequent)
- TGM5 (transglutaminase 5): Acral peeling skin syndrome (ORPHA:263534, frequent)
- IFT122 (intraflagellar transport 122): Cranioectodermal dysplasia (ORPHA:1515, occasional)
- TBL2 (transducin beta like 2): Williams syndrome (ORPHA:904, very frequent)
- IFT140 (intraflagellar transport 140): Cranioectodermal dysplasia 5 (OMIM:621180, 1/1)
- SMAD4 (SMAD family member 4): Myhre syndrome (ORPHA:2588, frequent)
- DNAJC30 (DnaJ heat shock protein family (Hsp40) member C30): Williams syndrome (ORPHA:904, very frequent)

Genes in whose patients this phenotype was looked for and not seen (1):
- HYAL2 (hyaluronidase 2): Muggenthaler-Chowdhury-Chioza syndrome (OMIM:621063, 0/2)

Identifier: HP:0008499
Synonyms: High hyperopia; High-grade hypermetropia; Severe farsightedness; Severe long-sightedness
Parent terms: is a Hypermetropia
